# TICAM1, RIP1-mediated IKK complex recruitment

Organism: Homo sapiens
Source: Harmonizome dataset Reactome Pathways 2024
Set type: pathway
Association: protein-pathway associations from curated pathways
Measurement: association by literature curation

Genes (19):
RPS27A, BIRC3, UBE2D2, UBC, CHUK, RIPK1, RIPK3, TLR3, UBE2D3, IKBKG, UBE2N, BIRC2, UBB, TRAF6, IKBKB, UBE2D1, UBE2V1, TICAM1, UBA52

Link: https://reactome.org/PathwayBrowser/#/R-HSA-168927
